mmu-miR-7238-5p
Mus musculus, DIANA-TarBase v9

Targets supported by HITS-CLIP (2):
Slc25a13, Taok1
